Organism: Homo sapiens
Source: Harmonizome dataset GAD Gene-Disease Associations
Set type: disease
Association: gene-disease associations curated from genetic association studies
Measurement: genetic association by data aggregation from genome-wide association and other genetic association studies

Genes (22):
ABCB1, ABCG2, ACKR1, CYP3A4, CYP3A5, ELANE, ERCC1, ERCC2, GSTM1, GSTP1, GSTT1, IL1B, IL1RN, IL6, MTHFR, MTR, TNF, TYMS, UGT1A1, UMPS, XPA, XRCC1

Gene list: neutropenia
